SPOUT1
Homo sapiens, miEAA, miRTarBase mature

microRNAs (20):
hsa-miR-10b-5p, hsa-miR-1229-3p, hsa-miR-16-5p, hsa-miR-181b-2-3p, hsa-miR-181b-3p, hsa-miR-219b-5p, hsa-miR-26b-5p, hsa-miR-29b-1-5p, hsa-miR-29b-2-5p, hsa-miR-363-5p, hsa-miR-3977, hsa-miR-4420, hsa-miR-505-5p, hsa-miR-653-3p, hsa-miR-6745, hsa-miR-6804-5p, hsa-miR-6837-3p, hsa-miR-6880-5p, hsa-miR-6890-3p, hsa-miR-7112-5p
